Set: uropod
Species: Homo sapiens
Database: Harmonizome dataset GeneRIF Biological Term Annotations
Description: A membrane projection with related cytoskeletal components at the trailing edge of a cell in the process of migrating or being activated, found on the opposite side of the cell from the leading edge or immunological synapse, respectively. (Gene Ontology, GO_0001931)
Set type: biological term
Association: gene-biological term associations from literature-supported statements describing functions of genes
Measurement: association by literature curation

Genes (14):
CD2 CDC42 FLOT1 FLOT2 HAX1 NHERF1 PIP5K1B PLEC PLSCR1 PSTPIP1 RAC1 RHOA SELPLG SLAMF7
